Organism: Homo sapiens
Source: Enrichr library lncHUB lncRNA Co-Expression
Set type: genes whose expression correlates most with the named gene across public RNA-seq samples
Resource: https://amp.pharm.mssm.edu/lnchub/

Genes (100):
- ACYP2 (acylphosphatase 2)
- AP4S1 (adaptor related protein complex 4 subunit sigma 1)
- ARIH2OS (ARIH2 opposite strand lncRNA)
- C10orf143 (chromosome 10 open reading frame 143)
- C2orf76 (chromosome 2 open reading frame 76)
- C3orf62 (chromosome 3 open reading frame 62)
- CARF (calcium responsive transcription factor)
- CDKL3 (cyclin dependent kinase like 3)
- CGRRF1 (cell growth regulator with ring finger domain 1)
- CLHC1 (clathrin heavy chain linker domain containing 1)
- COA5 (cytochrome c oxidase assembly factor 5)
- CRBN (cereblon)
- CRYZL1 (crystallin zeta like 1)
- DALRD3 (DALR anticodon binding domain containing 3)
- DUSP28 (dual specificity phosphatase 28)
- ELAC1 (elaC ribonuclease Z 1)
- ELP6 (elongator acetyltransferase complex subunit 6)
- EPM2AIP1 (EPM2A interacting protein 1)
- FAM228B (family with sequence similarity 228 member B)
- FAM229B (family with sequence similarity 229 member B)
- FBXL9P (F-box and leucine rich repeat protein 9, pseudogene)
- FDX2 (ferredoxin 2)
- FMC1 (formation of mitochondrial complex V assembly factor 1)
- GABARAP (GABA type A receptor-associated protein)
- GRK4 (G protein-coupled receptor kinase 4)
- GTF2IRD2 (GTF2I repeat domain containing 2)
- GTF2IRD2B (GTF2I repeat domain containing 2B)
- HEMK1 (HemK methyltransferase 1, mitochondrial release factors N(5)-glutamine)
- IFT46 (intraflagellar transport 46)
- ING4 (inhibitor of growth family member 4)
- INO80B-WBP1 (INO80B-WBP1 readthrough (NMD candidate))
- KPNA5 (karyopherin subunit alpha 5)
- LRRC27 (leucine rich repeat containing 27)
- LRRC37B (leucine rich repeat containing 37B)
- MDP1 (magnesium dependent phosphatase 1)
- MTHFD2L (methylenetetrahydrofolate dehydrogenase (NADP+ dependent) 2 like)
- NAA80 (N-alpha-acetyltransferase 80, NatH catalytic subunit)
- NICN1 (nicolin 1, tubulin polyglutamylase complex subunit)
- NUTM2A (NUT family member 2A)
- NUTM2B (NUT family member 2B)
- PPP1R3E (protein phosphatase 1 regulatory subunit 3E)
- PPP5D1P (PPP5 tetratricopeptide repeat domain containing 1, pseudogene)
- RNASEH2C (ribonuclease H2 subunit C)
- SETMAR (SET and mariner transposase domain methyltransferase)
- SMDT1 (single-pass membrane protein with aspartate rich tail 1)
- SMIM11 (small integral membrane protein 11)
- SMIM11B
- SMIM7 (small integral membrane protein 7)
- SMIM8 (small integral membrane protein 8)
- SPDYE3 (speedy/RINGO cell cycle regulator family member E3)
- SPDYE8 (speedy/RINGO cell cycle regulator family member E8)
- SPDYE9 (speedy/RINGO cell cycle regulator family member E9)
- SSBP2 (single stranded DNA binding protein 2)
- STX8 (syntaxin 8)
- TADA3 (transcriptional adaptor 3)
- TCEA2 (transcription elongation factor A2)
- THYN1 (thymocyte nuclear protein 1)
- TMEM42 (transmembrane protein 42)
- TTLL1 (TTL family tubulin polyglutamylase complex subunit L1)
- TZMP1 (transition zone microprotein 1)
- UBE2D4 (ubiquitin conjugating enzyme E2 D4)
- VN1R1 (vomeronasal 1 receptor 1)
- WBP1 (WW domain binding protein 1)
- WDR83 (WD repeat domain 83)
- YPEL1 (yippee like 1)
- ZBED11 (zinc finger BED-type containing 11)
- ZKSCAN7 (zinc finger with KRAB and SCAN domains 7)
- ZNF132 (zinc finger protein 132)
- ZNF135 (zinc finger protein 135)
- ZNF136 (zinc finger protein 136)
- ZNF177 (zinc finger protein 177)
- ZNF226 (zinc finger protein 226)
- ZNF32 (zinc finger protein 32)
- ZNF346 (zinc finger protein 346)
- ZNF382 (zinc finger protein 382)
- ZNF429 (zinc finger protein 429)
- ZNF43 (zinc finger protein 43)
- ZNF433 (zinc finger protein 433)
- ZNF439 (zinc finger protein 439)
- ZNF491 (zinc finger protein 491)
- ZNF493 (zinc finger protein 493)
- ZNF506 (zinc finger protein 506)
- ZNF512 (zinc finger protein 512)
- ZNF546 (zinc finger protein 546)
- ZNF559 (zinc finger protein 559)
- ZNF559-ZNF177 (ZNF559-ZNF177 readthrough)
- ZNF582 (zinc finger protein 582)
- ZNF583 (zinc finger protein 583)
- ZNF599 (zinc finger protein 599)
- ZNF660 (zinc finger protein 660)
- ZNF665 (zinc finger protein 665)
- ZNF671 (zinc finger protein 671)
- ZNF708 (zinc finger protein 708)
- ZNF709 (zinc finger protein 709)
- ZNF717 (zinc finger protein 717)
- ZNF763 (zinc finger protein 763)
- ZNF785 (zinc finger protein 785)
- ZNF846 (zinc finger protein 846)
- ZNF891 (zinc finger protein 891)
- ZSWIM7 (zinc finger SWIM-type containing 7)

Set: ZNF561-AS1
